Alcoholic liver disease
Mus musculus, miEAA, KEGG mature

microRNAs (263):
mmu-miR-3074-5p, mmu-miR-143-3p, mmu-miR-101a-3p, mmu-miR-129-2-3p, mmu-miR-29b-1-5p, mmu-miR-326-3p, mmu-miR-882, mmu-miR-141-3p, mmu-miR-20a-5p, mmu-miR-669f-3p, mmu-miR-669m-5p, mmu-miR-199a-3p, mmu-miR-449a-5p, mmu-miR-450b-5p, mmu-miR-546, mmu-miR-1946a, mmu-miR-1927, mmu-miR-3078-5p, mmu-miR-1194, mmu-miR-195a-5p, mmu-miR-200a-3p, mmu-miR-24-3p, mmu-miR-27a-5p, mmu-miR-297c-5p, mmu-miR-489-3p,
mmu-miR-301b-3p, mmu-miR-26b-5p, mmu-miR-466c-3p, mmu-miR-344d-3p, mmu-miR-16-5p, mmu-miR-466a-3p, mmu-miR-467e-5p, mmu-miR-669m-3p, mmu-miR-877-5p, mmu-miR-362-5p, mmu-miR-690, mmu-miR-125a-5p, mmu-miR-212-3p, mmu-miR-669n, mmu-miR-3074-2-3p, mmu-miR-135a-5p, mmu-miR-1933-3p, mmu-miR-29b-3p, mmu-miR-223-3p, mmu-miR-1199-5p, mmu-miR-1197-3p, mmu-miR-146a-5p, mmu-miR-342-5p, mmu-miR-181c-3p, mmu-miR-743b-3p,
mmu-miR-499-5p, mmu-miR-134-5p, mmu-miR-466p-5p, mmu-miR-20b-5p, mmu-miR-185-5p, mmu-miR-466l-3p, mmu-miR-1224-5p, mmu-miR-696, mmu-miR-3057-3p, mmu-miR-451a, mmu-miR-466a-5p, mmu-miR-3089-5p, mmu-miR-30e-5p, mmu-miR-217-5p, mmu-miR-144-3p, mmu-miR-214-3p, mmu-miR-5124a, mmu-miR-375-3p, mmu-miR-324-3p, mmu-miR-1264-3p, mmu-miR-592-5p, mmu-miR-466j, mmu-miR-155-5p, mmu-miR-3068-5p, mmu-miR-3079-5p,
mmu-miR-466m-3p, mmu-miR-466f-3p, mmu-miR-871-5p, mmu-miR-22-3p, mmu-miR-466h-5p, mmu-let-7e-5p, mmu-miR-1946b, mmu-miR-34a-3p, mmu-miR-1955-3p, mmu-miR-216b-5p, mmu-miR-466n-3p, mmu-miR-381-3p, mmu-miR-139-5p, mmu-miR-503-5p, mmu-miR-27a-3p, mmu-miR-680, mmu-miR-3085-3p, mmu-miR-362-3p, mmu-miR-669e-5p, mmu-miR-431-5p, mmu-miR-466o-3p, mmu-miR-466f-5p, mmu-miR-344-3p, mmu-miR-98-5p, mmu-miR-3475-3p,
mmu-miR-1912-3p, mmu-miR-15a-5p, mmu-miR-3473c, mmu-miR-31-5p, mmu-miR-106a-5p, mmu-miR-3077-3p, mmu-miR-350-3p, mmu-miR-703, mmu-miR-1897-5p, mmu-miR-467h, mmu-miR-142a-3p, mmu-miR-465b-5p, mmu-miR-3082-5p, mmu-miR-1942, mmu-miR-200b-3p, mmu-miR-297a-5p, mmu-miR-7b-5p, mmu-miR-743a-3p, mmu-miR-3075-5p, mmu-miR-17-5p, mmu-miR-544-5p, mmu-miR-5135, mmu-miR-145a-5p, mmu-miR-465c-5p, mmu-miR-466m-5p,
mmu-miR-298-5p, mmu-miR-669b-5p, mmu-miR-491-5p, mmu-miR-541-5p, mmu-miR-344e-3p, mmu-miR-466l-5p, mmu-miR-539-3p, mmu-miR-694, mmu-miR-466h-3p, mmu-miR-691, mmu-miR-3471, mmu-miR-9-5p, mmu-miR-466b-3p, mmu-miR-466k, mmu-miR-188-3p, mmu-let-7b-5p, mmu-miR-10b-5p, mmu-miR-136-5p, mmu-miR-425-5p, mmu-miR-466q, mmu-miR-3470a, mmu-miR-23b-3p, mmu-miR-434-3p, mmu-miR-10a-5p, mmu-miR-1198-5p,
mmu-miR-34a-5p, mmu-miR-132-3p, mmu-miR-3095-5p, mmu-miR-34b-5p, mmu-miR-466n-5p, mmu-miR-3097-3p, mmu-miR-669c-3p, mmu-miR-410-3p, mmu-miR-758-3p, mmu-miR-335-5p, mmu-miR-3064-5p, mmu-miR-875-5p, mmu-miR-1306-5p, mmu-miR-466d-5p, mmu-miR-129-1-3p, mmu-miR-5114, mmu-miR-466e-5p, mmu-miR-19a-3p, mmu-miR-146b-5p, mmu-miR-204-5p, mmu-miR-3097-5p, mmu-miR-149-5p, mmu-miR-495-3p, mmu-miR-181a-5p, mmu-miR-3572-3p,
mmu-miR-466e-3p, mmu-miR-509-5p, mmu-miR-717, mmu-miR-486a-5p, mmu-miR-101b-3p, mmu-miR-129-5p, mmu-miR-216a-5p, mmu-miR-208b-3p, mmu-miR-296-3p, mmu-miR-210-3p, mmu-miR-122-5p, mmu-miR-465a-5p, mmu-miR-92a-3p, mmu-miR-712-5p, mmu-miR-1192, mmu-miR-706, mmu-miR-3473a, mmu-miR-5133, mmu-miR-297b-5p, mmu-miR-692, mmu-miR-1b-5p, mmu-miR-3102-5p, mmu-miR-511-3p, mmu-miR-367-3p, mmu-miR-466d-3p,
mmu-miR-3064-3p, mmu-miR-665-3p, mmu-miR-466g, mmu-miR-410-5p, mmu-miR-29c-3p, mmu-miR-291b-3p, mmu-miR-466i-5p, mmu-miR-351-5p, mmu-miR-1195, mmu-miR-339-5p, mmu-miR-199a-5p, mmu-miR-302a-3p, mmu-miR-329-3p, mmu-miR-802-5p, mmu-miR-3106-5p, mmu-miR-203-5p, mmu-miR-876-5p, mmu-miR-203-3p, mmu-miR-124-3p, mmu-miR-338-5p, mmu-miR-19b-3p, mmu-miR-146a-3p, mmu-miR-23a-3p, mmu-miR-467f, mmu-miR-1187,
mmu-miR-330-5p, mmu-let-7i-5p, mmu-miR-3473d, mmu-miR-335-3p, mmu-miR-466p-3p, mmu-miR-467g, mmu-miR-467b-5p, mmu-miR-5119, mmu-miR-3065-5p, mmu-miR-26a-5p, mmu-miR-804, mmu-miR-208a-3p, mmu-miR-125b-5p, mmu-miR-181b-5p, mmu-miR-205-5p, mmu-miR-1969, mmu-miR-106b-5p, mmu-miR-466f, mmu-miR-150-5p, mmu-miR-363-5p, mmu-miR-433-3p, mmu-miR-207, mmu-miR-709, mmu-miR-135b-5p, mmu-miR-297b-3p,
mmu-miR-21a-5p, mmu-miR-340-5p, mmu-miR-466i-3p, mmu-miR-674-5p, mmu-miR-511-5p, mmu-miR-1903, mmu-miR-1896, mmu-miR-92a-2-5p, mmu-miR-138-5p, mmu-miR-200c-3p, mmu-miR-342-3p, mmu-miR-182-5p, mmu-miR-3087-3p
